Organism: Escherichia coli K-12
Source: Gene Ontology annotations
Aspect: molecular function
Evidence codes: EXP inferred from experiment; IDA direct assay; IEA electronic annotation; IMP mutant phenotype; ISS sequence or structural similarity

Genes annotated directly (3):
- mhpF: enables, IDA PMID:23237860; IDA PMID:6345511; IEA
- eutE: enables, IDA PMID:24269999; IEA; ISS
- adhE (fused acetaldehyde-CoA dehydrogenase and Fe-dependent alcohol dehydrogenasealdehyde/alcohol dehydrogenase AdhE): enables, EXP PMID:10612730; IDA PMID:10922373; EXP PMID:17280641; EXP PMID:2015910; 3 more

GO term: acetaldehyde dehydrogenase (acetylating, NAD+) activity
Catalysis of the reaction: acetaldehyde + CoA + NAD+ = acetyl-CoA + NADH + H+.
Identifier: GO:0008774
Parent terms: is a oxidoreductase activity, acting on the aldehyde or oxo group of donors, NAD or NADP as acceptor
